glucose 6-phosphate metabolic process
Candida tropicalis MYA-3404, Gene Ontology annotations

The chemical reactions and pathways involving glucose 6-phosphate, a monophosphorylated derivative of glucose with the phosphate group attached to C-6.

Identifier: GO:0051156
Synonyms: glucose 6-phosphate metabolism
Parent terms: is a organophosphate metabolic process; is a carbohydrate derivative metabolic process
Child terms with annotated genes: pentose-phosphate shunt (7)
Aspect: biological process
Evidence codes: IEA electronic annotation

Genes annotated directly (1):
- HXK2 (hexokinase 2): acts upstream of or within, IEA

Further genes annotated to more specific terms (7):
CTRG_02095 CTRG_04945 GND1 HPD1 RKI1 SOL3 TAL1
